IDD1 (AT5G66730)
Arabidopsis thaliana, AGRIS AtRegNet

Confirmed direct targets, PMID 25533953 (3):
- PHV (Homeobox-leucine zipper family protein / lipid-binding START domain-containing protein)
- PHB (Homeobox-leucine zipper family protein / lipid-binding START domain-containing protein)
- REV (Homeobox-leucine zipper family protein / lipid-binding START domain-containing protein)
